Organism: Escherichia coli K-12
Source: Gene Ontology annotations
Aspect: molecular function
Evidence codes: IEA electronic annotation

Genes annotated directly (1):
- dcyD (D-cysteine desulfhydrase): enables, IEA

Further genes annotated to more specific terms (12):
csdA, cysK, cysM, cyuA, gloA, iscS, luxS, malY, metB, metC, sufS, tnaA

GO term: carbon-sulfur lyase activity
Catalysis of the elimination of hydrogen sulfide or substituted H2S.
Identifier: GO:0016846
Synonyms: carbon-sulphur lyase activity
Parent terms: is a lyase activity
Child terms with annotated genes: cystathionine gamma-lyase activity (1); lactoylglutathione lyase activity (1); cysteine sulfinate desulfinase activity (2); selenocysteine lyase activity (3); D-cysteine desulfhydrase activity (1); S-ribosylhomocysteine lyase activity (1); cysteine-S-conjugate beta-lyase activity (2); L-cysteine desulfhydrase activity (6)
